cellular response to hexose stimulus
Homo sapiens, Harmonizome dataset GO Biological Process Annotations 2015

Any process that results in a change in state or activity of a cell (in terms of movement, secretion, enzyme production, gene expression, etc.) as a result of a hexose stimulus. (Gene Ontology, GO_0071331)

Link: http://amigo.geneontology.org/amigo/term/GO:0071331
Set type: biological process

Genes (40):
- ICAM1 (intercellular adhesion molecule 1)
- SERPINF1 (serpin family F member 1)
- PCK2 (phosphoenolpyruvate carboxykinase 2, mitochondrial)
- APOC3 (apolipoprotein C3)
- GRIK5 (glutamate ionotropic receptor kainate type subunit 5)
- CMA1 (chymase 1)
- CYBA (cytochrome b-245 alpha chain)
- TJP1 (tight junction protein 1)
- PDK3 (pyruvate dehydrogenase kinase 3)
- TH (tyrosine hydroxylase)
- PAX2 (paired box 2)
- GPER1 (G protein-coupled estrogen receptor 1)
- LGALS1 (galectin 1)
- KCNJ11 (potassium inwardly rectifying channel subfamily J member 11)
- NOX4 (NADPH oxidase 4)
- SLC26A6 (solute carrier family 26 member 6)
- VCAM1 (vascular cell adhesion molecule 1)
- ZNF236 (zinc finger protein 236)
- SIN3A (SIN3 transcription regulator family member A)
- GAS6 (growth arrest specific 6)
- IRS2 (insulin receptor substrate 2)
- AACS (acetoacetyl-CoA synthetase)
- PAX6 (paired box 6)
- STAR (steroidogenic acute regulatory protein)
- SRF (serum response factor)
- CYP7A1 (cytochrome P450 family 7 subfamily A member 1)
- NEUROD1 (neuronal differentiation 1)
- ERN1 (endoplasmic reticulum to nucleus signaling 1)
- CPB2 (carboxypeptidase B2)
- SLC2A5 (solute carrier family 2 member 5)
- RACK1 (receptor for activated C kinase 1)
- XBP1 (X-box binding protein 1)
- SLC29A1 (solute carrier family 29 member 1 (Augustine blood group))
- PRKACA (protein kinase cAMP-activated catalytic subunit alpha)
- GATA4 (GATA binding protein 4)
- NPTX1 (neuronal pentraxin 1)
- PPP3CA (protein phosphatase 3 catalytic subunit alpha)
- SOX4 (SRY-box transcription factor 4)
- GJB6 (gap junction protein beta 6)
- UCP2 (uncoupling protein 2)
